Organism: Mus musculus
Source: Rat Genome Database disease ontology annotations (part 2 of 2)
Further genes annotated only to more specific terms: 2744
Evidence codes: IAGP association of genotype and phenotype; IEP expression pattern; IGI genetic interaction; IMP mutant phenotype; IPI physical interaction; ISO sequence orthology

Genes annotated directly, continued:
- Mvd: ISO from ClinVar PMID:25741868
- Myd88: ameliorates, IMP PMID:30221070 | disease progression, ISO PMID:24887488 | severity, ISO PMID:20145615; ISO PMID:24154872
- Myh14: ISO from ClinVar PMID:24033266
- Myh7: ISO from ClinVar PMID:24033266
- Myh7b: ISO from ClinVar PMID:25741868
- Nars2: ISO from ClinVar PMID:28492532
- Ndc80 (NDC80 kinetochore complex component): ISO PMID:19878654
- Ndufs1: ISO from ClinVar PMID:25741868
- Ndufs4 (NADH:ubiquinone oxidoreductase core subunit S4): ISO from ClinVar PMID:28492532
- Ndufv3: ISO from ClinVar PMID:24033266
- Nelfcd (negative elongation factor complex member C/D, Th1l): ISO PMID:38809918
- Nf2: ISO PMID:24323642
- Nfatc1 (nuclear factor of activated T cells, cytoplasmic, calcineurin dependent 1): ISO from ClinVar PMID:25741868
- Nfe2l2: ISO from ClinVar PMID:29018201 | treatment, ISO PMID:22859375
- Nfkb1: IMP PMID:25727407
- Nlrp1a: ISO from ClinVar PMID:25741868
- Notch1 (notch 1): ISO from ClinVar PMID:15472075
- Npc1: ISO from ClinVar PMID:25741868
- Nras: ISO from OMIM; ISO from ClinVar PMID:10598665
- Nrxn2: ISO from ClinVar PMID:25741868
- Ntrk3: ISO PMID:28105243 | disease progression, ISO PMID:33593392
- Nuf2: ISO PMID:19878654 | disease progression, ISO PMID:24247253
- Odad4: ISO from ClinVar PMID:25741868
- Ogdh: ISO from ClinVar PMID:28492532
- Osbp: ISO PMID:21999571
- P3h1: ISO from ClinVar PMID:25741868
- Pacs1: ISO from ClinVar PMID:25741868
- Palb2 (partner and localizer of BRCA2): ISO from ClinVar PMID:17200668; ISO from ClinVar PMID:17420451
- Pbrm1: severity, ISO PMID:28940253
- Pdgfra: ISO from ClinVar PMID:20169295
- Pdgfrl: ISO from ClinVar; ISO from OMIM
- Peli1 (pellino 1): susceptibility, ISO PMID:33470690
- Phkg2: ISO from ClinVar PMID:28492532
- Phox2b: ISO PMID:22552777
- Piga: ISO from ClinVar PMID:10087994
- Pigg: ISO from ClinVar PMID:28492532
- Pign: ISO from ClinVar PMID:25741868
- Pigt: ISO from ClinVar PMID:25741868
- Pik3ca: ISO from OMIM; ISO from ClinVar PMID:15016963; ISO from ClinVar PMID:15520168
- Pik3cb: ameliorates, ISO PMID:30789971
- Pik3cd: ISO PMID:25366420
- Pik3r1: ISO PMID:21978709; ISO from ClinVar PMID:22351933
- Pkp2 (plakophilin 2): ISO from ClinVar PMID:20031617
- Pla2g2a: ISO from ClinVar PMID:25741868 | susceptibility, ISO from OMIM
- Pla2g4a: ISO from ClinVar PMID:25741868
- Plcg1: ISO PMID:8275435
- Plekho2: ISO from ClinVar PMID:28492532
- Pnpla8: ISO from ClinVar PMID:25741868
- Pold1: ISO from ClinVar PMID:21157497; ISO from ClinVar PMID:24033266; ISO from ClinVar PMID:25741868
- Pole (polymerase (DNA directed), epsilon): ISO from OMIM; ISO from ClinVar PMID:12424237; ISO from ClinVar PMID:14760276; 2 more | disease progression, ISO PMID:32567205 | exacerbates, ISO PMID:25124163 | onset, ISO PMID:27244218 | severity, ISO PMID:32859741 | sexual dimorphism, ISO PMID:27612425; ISO PMID:29120461
- Por: ISO from ClinVar PMID:28492532
- Pot1a: ISO PMID:27459707; ISO PMID:32586834 | disease progression, ISO PMID:25194444
- Ppib: ISO from ClinVar PMID:25741868
- Prdm1: ISO PMID:32393998
- Prdx2: disease progression, ISO PMID:23393224
- Prkra: ISO from ClinVar PMID:25741868
- Pten: ISO from ClinVar PMID:10866302 | exacerbates, ISO PMID:27661110
- Ptgs1: ISO from ClinVar PMID:25741868
- Ptpn12: ISO from OMIM; ISO from ClinVar PMID:25741868
- Ptpn13: susceptibility, ISO PMID:19672627
- Ptprj: ISO from ClinVar; ISO from OMIM | susceptibility, ISO PMID:19672627
- Ptpro (protein tyrosine phosphatase receptor type O): ISO from ClinVar PMID:25741868
- Ptprt: treatment, ISO PMID:30200630
- Qdpr: ISO from ClinVar PMID:10408783
- Rab3gap2: ISO from ClinVar PMID:25741868
- Rac1: ISO PMID:17597401 | ameliorates, ISO PMID:29884911 | disease progression, ISO PMID:24833563
- Rad52: onset, ISO PMID:29245274 | susceptibility, ISO PMID:26735576
- Rad54b: ISO from OMIM; ISO from ClinVar PMID:25741868
- Raf1 (Raf1 proto-oncogene, serine/threonine kinase): ISO from ClinVar PMID:28492532
- Ramp2: ISO PMID:21839130
- Ramp3: ISO PMID:21839130
- Rb1: ISO from ClinVar PMID:25741868
- Rbm10 (RNA binding motif protein 10): onset, ISO PMID:33194656
- Rel (Rel proto-oncogene, NFKB subunit): susceptibility, IMP PMID:25727407
- Retreg1: ISO from ClinVar PMID:25741868
- Rhoa: ISO PMID:17597401
- Rictor: disease progression, ISO PMID:27063170
- Rnaseh1: ISO from ClinVar PMID:25741868
- Rnf43: IEP PMID:29021137; ISO PMID:25344691; ISO PMID:27661107 | ameliorates, ISO PMID:31140864 | exacerbates, ISO PMID:29756208; ISO PMID:33230914 | onset, ISO PMID:33194656 | treatment, ISO PMID:22202234; ISO PMID:22977472; ISO PMID:23267878; 1 more
- Rpgr: ISO from ClinVar PMID:24033266
- Runx1: ISO PMID:25925209
- Runx2: ISO PMID:25925209
- Runx3: ISO PMID:25925209
- Ryr3: ISO from ClinVar PMID:28492532
- Scg5: ISO from ClinVar PMID:22561515
- Sdha: ISO from ClinVar PMID:25741868
- Sec24d: ISO from ClinVar PMID:25741868
- Sec63 (SEC63 homolog, protein translocation regulator): ISO from ClinVar PMID:25741868
- Sema4a: ISO from ClinVar PMID:25637381
- Septin9: ISO PMID:33504902
- Serpina7: ISO from ClinVar PMID:25741868
- Serpinf1: disease progression, ISO PMID:23393224
- Setbp1 (SET binding protein 1): ISO from ClinVar PMID:18414213
- Setd2: ISO PMID:24925220; ISO PMID:26069251 | exacerbates, IGI PMID:28825595
- Sgpl1 (sphingosine phosphate lyase 1): ISO from ClinVar PMID:25741868
- Sh2b3: susceptibility, ISO PMID:26553438
- Shh: ISO PMID:22901214
- Slc17a5: ISO from ClinVar PMID:25741868
- Slc22a5: ISO from ClinVar PMID:18673259
- Slc25a46: ISO from ClinVar PMID:25741868
- Slc27a2: ISO from ClinVar PMID:28492532
- Slc5a1: ISO from ClinVar PMID:24033266
- Slc5a2: ISO from ClinVar PMID:14569097
- Slc7a5: severity, ISO PMID:29344181
- Smad4: ISO from ClinVar PMID:10764709
- Smad7: ISO from ClinVar PMID:25741868 | susceptibility, ISO from OMIM
- Smarcal1: ISO from ClinVar PMID:25741868
- Smarcc1: ISO PMID:32606978
- Smc2: exacerbates, ISO PMID:31357676
- Smchd1: ISO from ClinVar PMID:25741868
- Smo: ISO PMID:22901214
- Snai1: treatment, ISO PMID:32682784
- Socs1: disease progression, ISO PMID:27133036
- Sos1: ISO from ClinVar PMID:28492532
- Sparc (secreted acidic cysteine rich glycoprotein): ISO from ClinVar PMID:25741868
- Spata16 (spermatogenesis associated 16): ISO from ClinVar PMID:25741868
- Spata7: ISO from ClinVar PMID:25741868
- Spink1: ISO from ClinVar PMID:10691414
- Spop: ISO PMID:30171794 | exacerbates, ISO PMID:26022775; ISO PMID:28032859
- Sptbn2: ISO from ClinVar PMID:25741868
- Src: ISO from OMIM
- Stat1: ISO from ClinVar PMID:28492532
- Stat3: IAGP from MouseDO
- Stim1: ISO from ClinVar | disease progression, ISO PMID:25381814 | susceptibility, ISO PMID:33470690
- Stk33: ISO PMID:30760631
- Strc: ISO from ClinVar PMID:24033266
- Syne1: ISO from ClinVar PMID:25401298
- Taf1: ISO from ClinVar PMID:25741868
- Taf15: ISO from ClinVar PMID:25741868
- Taldo1: ISO from ClinVar PMID:25741868
- Tbc1d21: ISO from ClinVar PMID:28492532
- Tbx3: disease progression, ISO PMID:25628943
- Tcf20: ISO from ClinVar PMID:25741868
- Tcf3: ISO PMID:19828471; ISO from ClinVar PMID:25741868 | disease progression, ISO PMID:23940558; ISO PMID:24454819; ISO PMID:25375219
- Tcf7l2: ISO from ClinVar; ISO PMID:25617745
- Tcof1: ISO from ClinVar PMID:25741868
- Tes: exacerbates, ISO PMID:27323777 | severity, ISO PMID:27323777
- Tet2: ISO PMID:26816554; ISO PMID:29875879; ISO PMID:30013992; 1 more
- Tgfb1: ISO PMID:12778073 | disease progression, ISO PMID:15057430
- Tgfb2: disease progression, ISO PMID:15057430 | treatment, ISO PMID:19661324
- Tgfb3: treatment, ISO PMID:12778073
- Tgfbr1: ISO PMID:24880985
- Tgm6: ISO from ClinVar PMID:25741868
- Thbs1: ISO PMID:31502404
- Ticrr: ISO from ClinVar PMID:28492532
- Tlr2: ISO from ClinVar PMID:25741868 | susceptibility, ISO from OMIM
- Tmc3: ISO from ClinVar PMID:28492532
- Tmprss3: ISO from ClinVar PMID:12920079
- Tnfaip3: severity, ISO PMID:22843550
- Tnfsf9: ISO PMID:16596186
- Tnik: ameliorates, IMP PMID:27562646 | exacerbates, ISO PMID:26499327
- Tns2: ISO from ClinVar PMID:28492532
- Trappc6b: ISO from ClinVar PMID:25741868
- Trappc9: ISO from ClinVar PMID:25741868
- Trem2: ISO from ClinVar PMID:25741868
- Trp53 (transformation related protein 53): IMP PMID:30099074; ISO from OMIM; ISO from ClinVar PMID:10229196; 12 more | treatment, ISO PMID:29546074
- Trp73: ISO PMID:14732927; ISO PMID:29945573 | exacerbates, ISO PMID:31090204 | susceptibility, ISO PMID:21672615; ISO PMID:30420492
- Trpv3: ISO PMID:20042636
- Tsc2: ISO from ClinVar PMID:21309039
- Tsen54: ISO from ClinVar PMID:25741868
- Tspan3: ISO from ClinVar PMID:28492532
- Ttr (transthyretin): ISO PMID:21136704
- Tubgcp4: ISO from ClinVar PMID:28492532
- Txnip (thioredoxin interacting protein): disease progression, ISO PMID:12553030
- Ubl7 (ubiquitin-like 7 (bone marrow stromal cell-derived)): ISO from ClinVar PMID:28492532
- Ung (uracil DNA glycosylase): ISO from ClinVar PMID:12958596
- Usp18: ISO from ClinVar PMID:25741868
- Vcl: ISO from ClinVar PMID:17576681
- Vegfa: ISO PMID:21839130 | ameliorates, ISO PMID:30789971
- Vps13c: ISO from ClinVar PMID:25741868
- Washc5: ISO from ClinVar PMID:25741868
- Wdr35 (WD repeat domain 35): ISO from ClinVar PMID:25741868
- Wdr72: ISO from ClinVar PMID:28492532
- Whrn: ISO from ClinVar PMID:24033266
- Wnk4: ISO from ClinVar PMID:25741868
- Wrap53: ISO PMID:30175821 | onset, ISO PMID:26013439
- Xdh: ISO from ClinVar PMID:25741868
- Xiap: ISO PMID:27827395
- Xpo1: ameliorates, ISO PMID:26603256; ISO PMID:33745946
- Xpo5: susceptibility, ISO PMID:26147304
- Xrcc1: disease progression, ISO PMID:27686263 | severity, ISO PMID:22580644 | susceptibility, ISO PMID:15800946; ISO PMID:22524842; ISO PMID:25227862; 2 more | treatment, ISO PMID:17009149; ISO PMID:22549274; ISO PMID:33765714
- Xrcc2: ISO from ClinVar PMID:26467025
- Xrcc4: ISO from ClinVar PMID:28492532
- Yap1: treatment, ISO PMID:32682784
- Zfhx3: exacerbates, ISO PMID:27435776
- Zfyve27: ISO from ClinVar PMID:16826525

Genes annotated directly: ISO from ClinVar (953):
Cpne3, Eif4a2, Ints1, Tnfrsf11a, Cfap69, Sgcb, Elmod3, Prkn, Zfp212, Taf9b, Clspn, Vbp1, Vsig2, Prkd2, Zfp512b, Slc5a6, Rnaseh2a, Wdr64, Gpr108, Ppil3, Gtf2f1, Tyro3, Col11a1, Dcakd, Usp25,
Elfn1, Adar, Mast4, Adgrg6, Slc7a8, Mybbp1a, Spag5, Il17rb, Fam3c, Kntc1, Cfap45, Fam227a, Mak16, Yeats2, Cdh4, Muc17, Ccni, Snhg16, Cln6, Entrep2, D930020B18Rik, Plk1, Col6a2, Abhd16a, Prkab1,
Yeats4, Pdzd8, Pes1, Birc6, Pdia6, Endov, Nav2, Magt1, Mphosph8, Actn4, Cd2ap, Brcc3, Atg10, Unc5c, Cbx3, Dapk3, Agap1, Itgb1, Prss8, Smg8, Mink1, Kif16b, Glt8d2, Arhgef12, Mertk,
Nos2, Slf1, Nob1, Btnl1, Ggnbp2, Cmtm2b, Slc6a16, Aox1, Tas1r3, B4galt2, Dbf4, Huwe1, Nrip3, Smarca5, Angptl4, Arfgap2, Krtcap2, Man2a1, Ntm, Fnbp4, Cd163, Tmem106c, Parp6, Tasor, Rasgef1b,
Miip, Wdr49, Yars2, Samd4, Ints10, Atxn2, Zscan30, Pdxdc1, Zfp395, Cops6, Fbxl19, Slc12a2, Itgav, Dcbld1, Aqp7, Arhgap27, Ccdc27, Adra1a, Tff1, Anxa6, Syndig1l, Tmem135, Sap30bp, Tom1l1, Tubgcp6,
Fastkd2, Tjp3, Tbc1d2, Myh10, Kif24, H2aj, Zfp612, Parp14, Pdzd2, Selenbp1, Cd207, Dhdds, Apba2, Cdk8, Ptprs, Fcamr, Fgfr2, Cfap65, Ube2o, Zfhx4, Nfs1, Pkm, Nhs, Ddx54, Acox2,
Abcc10, Dnah14, Supt16, Muc16, Cfap96, Pla1a, Alox5, Bin2, Sppl3, Tef, Pkn1, Fam227b, Hsd17b11, Zcchc2, Drosha, Fmnl1, St14, St7, Cdc16, C4b, Setd1b, Ache, Hacl1, Clk1, Ngly1,
Acaa2, Ephx2, Csk, Apeh, Pacc1, Efr3a, Gtf3c3, Otud4, Gigyf1, Smurf2, Ttk, Nbas, Hrob, Vrk2, Cul2, Ufm1, Myo1b, Muc2, Cyfip1, Mindy1, Xpo6, Phtf2, Gca, Cpz, Usp13,
Alas1, Dlg1, Ube2c, Muc21, Herc4, Egflam, Nid2, Vipas39, Cep170b, Myo5b, Pdlim5, Tbx18, Abcf1, Nrdc, Qng1, Ccdc59, Tnip2, Ms4a6c, Mtdh, Afap1l2, Ccdc66, Lilrb4b, Kif5b, Rhpn2, Peak1,
Bbof1, Rhbdd3, Tsacc, Atp5pb, Lrch2, Cryz, Dhdh, Exosc10, Knstrn, Fzd3, Cenpk, Preb, Entr1, Glis3, Ocrl, Akna, Trpm8, Arl5b, Pxmp2, Frmd8, Tekt5, Rnmt, Wdsub1, Ice1, Elmo2,
Tnfrsf1a, Lcn10, Eml4, Elac1, Pkd2l2, Myo9b, Ppfia4, Kansl1l, Pms1, Ctsh, Ret, Hira, Klrc3, Sun3, Chtf18, Svep1, Rab4a, Macroh2a2, Flrt2, Uspl1, Ppp2r3d, Usp7, Slc12a4, Clstn3, Fam13a,
Atp6v1c2, Exoc2, Col19a1, Tbc1d9b, Iqgap3, P2ry6, Fbxo16, Mybl1, Sulf1, Dennd4c, Polr2a, Osbpl11, Ric1, Tbc1d1, Mta2, Nckap1, Ccdc33, Sacs, Henmt1, Rbl2, Neu3, Apobr, Ecpas, Bclaf1, Ccnb1ip1,
Zfx, Rassf1, Ncor1, Vps13b, C4a, Rag1, Nid1, Ccdc80, Herc1, Alg6, 4921536K21Rik, Agfg1, Dapk1, Rock2, Ttc3, Tmem273, Snapc4, Lama3, Mllt3, Tmed2, Rgs13, Zfy1, Sec14l1, Arid4b, Capn9,
Pdia2, Ankrd33, Sec14l5, Prkar1a, Pdgfrb, Parg, Ldhb, Rps6ka4, Camkmt, Mrpl3, Tmem132a, Engase, Nfia, Zbtb11, Cmya5, Anapc1, Acin1, Slx9, Alcam, Rasgrf2, Ca6, Zbtb21, Rnaset2a, Ccar1, Hsd17b13,
Tmc2, Ggt5, Arhgef39, Rrp1b, Cpsf1, Ndufa1, Aldh1l1, Nop58, Ambp, Reg3b, Arl6ip5, Fndc1, Arsa, 1700030J22Rik, Shoc1, Ube2j1, Nol6, Ahnak, Efcab6, Stxbp3, Prrg4, Batf3, Uqcrh, Ccdc18, Taf5,
Rapgef4, Ap1b1, Snx18, Tial1, Aldh1a2, Pkd1l2, Xrcc5, Golga5, Usp28, Ptpra, Zmym1, Col1a2, Col16a1, Exog, Abce1, Ist1, Abcc4, Psmd1, Cap1, Pdss1, Zbtb8os, Nop53, Pola1, Tmem41b, Pelp1,
Fcgbp, Ulk2, Lrch3, Czib, Trerf1, Gde1, Kifap3, Spint2, Dync1h1, Carmil1, Herc2, Psme4, Fam76a, Gtf3c4, Stard10, Katnb1, Kif26a, H2-Q1, Mga, Dph1, Pgm3, Abca6, Cdhr2, Ccl8, Sh3tc1,
Ppp3ca, Sgk2, Coq10b, Ktn1, mt-Nd4l, Mok, Vav3, Xpot, Csgalnact2, Gpr35, Brf1, Kif27, Slc1a4, Sgsm2, Metap2, Cdc27, Ulk3, Crybg3, Rsrc2, Tbl3, Scyl1, Cep128, Nin, Mcmbp, Gon4l,
Gss, Pus7, Tbc1d22a, Limk2, Tnn, Pla2g4f, Plxna3, Asb14, Rpusd3, Cenatac, Tcerg1, Ttc39c, Dennd6b, Npr3, Ccdc82, Dennd2b, Myof, Cramp1, Tenm2, Sox9, Orc2, Slc68a1, Rnf122, Ssb, Col28a1,
Wwc2, Mettl9, Cd83, Zc3h7a, Podn, Ufl1, Fhip2a, 1500009L16Rik, Arhgef6, Syde1, Ero1a, Tnfrsf25, Son, Syne2, Skap2, Eml1, Dnph1, Larp1b, Atp5mj, Dtnb, Capza1, Slc26a9, Esyt3, Gmpr2, mt-Co1,
Enpp1, Tut4, Arhgdib, Elp3, Irf3, Cat, Als2, Spatc1l, Clec4f, 2700049A03Rik, Tinagl1, Etv5, Asxl1, Fbxo10, Gcc2, Trim46, Nmd3, Fam149a, Lbr, Kif21a, Dnajc24, Pcdh17, Amfr, Itga4, Tm6sf2,
Nrg1, Ambra1, Trpv2, Ppie, Tbxas1, Fam120b, Plxdc1, Esd, Adcy7, Uaca, Bud31, Heatr1, Fip1l1, Osbpl8, Hacl2, Sash1, Ipo5, Met, Tmem63c, Wars1, Dhx16, Phtf1, Nae1, Pld1, Gtf2ird1,
Btbd16, B3glct, Sema5a, Cpne7, Ssx2ip, Ppargc1b, Anapc7, Tjp2, Ecd, Mcm3ap, Prkcsh, Urb1, Sult6b1, Med13, Kcnb2, Get4, Tkt, Armc8, Ttc13, Mia3, Rapgef2, Alpk2, Slc33a1, Mpg, Srrm2,
Pum1, Golga4, Nod1, Kdm5b, Tasp1, Rmi1, Heatr3, Prxl2a, Rnf121, Cplane1, Nmnat1, Inpp4b, Fancm, Mroh9, Gcfc2, Sidt1, Ap1m2, Cadps2, Map3k15, Ubxn11, Sipa1, Slc9a9, Bicral, Mrpl35, Atg9a,
Skic3, Stip1, Fstl5, Noxred1, Lims1, Syk, Tmem141, Xylb, Gopc, Snx9, Ankmy1, Caskin2, Eme2, Pom121, Gcn1, Rdh16, Casp2, Naf1, Gnl2, Slc9b2, Btaf1, Riok3, Ddx23, Il17re, Timmdc1,
Gstm4, Rap1b, Ift38, Dennd1b, Plaat1, Mtrex, Utp25, Zdhhc16, Atf7ip, Mill2, Ankrd13c, Dnajb2, Sft2d1, St8sia5, Pmm1, Obi1, Tbk1, Ubash3a, Bdh2, Cenpf, Ythdc2, Gcnt1, Rad18, Ppil2, Trank1,
Rap1gap, Corin, Eps8, Fhdc1, Btnl9, Chst2, Arhgap9, Hnmt, Rreb1, Mdm2, Ell2, Eef2kmt, Ddx5, Mtbp, Syt4, Zdbf2, Tgs1, Aup1, Itsn1, Lpxn, Sigirr, Mapk1ip1l, Cactin, Fras1, Baz1a,
Mcm9, Crbn, Shoc2, Naaladl1, Flii, Chaf1a, Ccdc149, Pcnx4, Coq3, Cenpo, Zswim4, Insc, Serpina3n, Ddx56, Orc6, Dmrt3, Tango6, Rgl3, Zzz3, Krt27, Pdcd6ip, Zfp384, Tinag, Banp, Pla2r1,
Glg1, Leprotl1, Slc35b1, Smim11, Lyg1, Kank1, Ranbp3l, Rbbp6, Piezo1, Tgds, Gm973, Slc29a4, Cntln, Trmt9b, Cpne8, Ip6k3, Wdr37, Itgb2, Trmu, Hnrnpc, Uba3, Qser1, Mapre2, Trip11, Catsper4,
Cd109, Ncoa7, Atp11a, Il3ra, Dcph1, Elmo1, Phrf1, Myl12a, Nlrp4c, Katnal1, Scaper, Hopx, Mapkapk2, Dzip1l, Pum3, Arpc5l, Atp5po, Sema7a, Tmem54, Plagl1, Lnp1, Arhgef40, Kpna4, Dpy19l2, Pkn2,
Kif26b, Mtcl2, Rpl23a, Slc35f5, Ltn1, Mamdc2, Fgfr1, Rps6kc1, Olfml2b, Larp1, Slc72a1, Riox2, Nmnat2, Cul7, F5, Psmf1, Rps7, Cdc6, Hemk2, Muc4, mt-Cytb, Cpap, Rbm26, Map3k13, Ano6,
Mbnl1, Cstl1, Rgl1, Rcsd1, Hace1, Ubxn6, Pibf1, Rad9b, Slc44a2, Tnfrsf1b, Usp34, Aimp1, Echdc1, Ranbp6, Rev3l, Parp12, Ints3, Rab11fip1, Abca13, Nek4, Cdh1, Il16, Gria2, Pth2r, Pbx4,
Atf2, Cnot7, Kalrn, Lce1e, Dhx15, Ccdc38, Tmem87b, Safb, Dhx57, Peli3, Rin2, Tbp, Msl2, Ppp4r2, 2900026A02Rik, Ppp1r12b, Vps50, Xpo7, Tk2, Bub3, Tatdn3, Marveld2, Nadk, Usp39, Abcg1,
Atg4c, Tec, Dido1, Atosa, Rwdd1, Ift43, H2-Eb1, Pphln1, Ankrd13d, Chfr, Papola, 2310022B05Rik, Bltp1, Vangl1, Emcn, Med24, Eri1, St6gal2, Lrrc2, Rasgrf1, Rpl37, Dglucy, Selenoo, Tecpr1, Mlkl,
Rcn1, Rusf1, Hrh2, Stard3, Psd3, Synj2, Brwd1, Ilf3, Ubxn8, N4bp2l2, Chrna7, Impa1, Gtpbp8, Plb1, Intu, Pm20d2, Srms, Ptk7, Six4, Poglut2, Brms1l, Dnpep, Ccdc88a, Ugt3a1, Ccdc7a,
Mamdc4, Cyp2a5, Ylpm1, Elapor1, Usp40, Klhl13, Reps1, Adcy2, Slc25a42, Ube3c, Ska1, Rbfox1, Mrpl13, Mtmr14, Tns3, Armc10, Gmps, P2rx7, Oxa1l, Hectd3, Erbb3, Ipo8, Ferry3, Kif20b, Pam,
Gpat2, Agtpbp1, Ncaph, Tpra1, Apbb2, Grb10, Efcab5, Rhot2, Brms1, Habp4, Scap, Bnip5, Prune2, Nebl, Pspc1, Tnfsf15, Ripor1, Slco4c1, Pde3a, Sqle, Sectm1a, N4bp1, Ttll7, Cpt1a, Plaur,
Eif2ak2, Zfp236, Mios, Kmt2e, Gapvd1, Dmxl1, Kcnt2, Loxhd1, Hey2, Haus1, Hcfc1r1, Ttf2, Gabra4, Plcb4, Tulp3, Arhgef38, Rtkn2, Fbxo38, Lta4h, Asphd2, Shroom2, Aifm3, Csf3, Slc26a8, Nf1,
Limch1, Gucy1a1, Mrpl39

Shown not to apply (6):
- Casp9 : no association, ISO PMID:23303631
- Ezh2 : no association, ISO PMID:21926398
- Gstm1 : no association, ISO PMID:22234881
- Gstt1 : no association, ISO PMID:22234881
- Kdr : no association, ISO PMID:22182247
- Trp53 : no association, ISO PMID:29286614

Disease: colorectal cancer
A large intestine cancer that is located in the colon and/or located in the rectum.
Identifier: DOID:9256
Synonyms: colorectal cancers; CRC; malignant colorectal neoplasm; PLA2G2A-RELATED CONDITION; SMAD7-related condition
Parent terms: is a large intestine cancer; is a Colorectal Neoplasms
Child terms with annotated genes: colorectal carcinoma (3183); rectum cancer (22); colon cancer (3240); Oligodontia-Colorectal Cancer Syndrome (2); Colorectal Cancer 10 (12)
